Organism: Homo sapiens
Source: Harmonizome dataset Pathway Commons Protein-Protein Interactions
Set type: interacting protein
Association: protein-protein associations from low-throughput or high-throughput protein-protein interaction data
Measurement: association by data aggregation

Genes (87):
- HNRNPC (heterogeneous nuclear ribonucleoprotein C)
- RACK1 (receptor for activated C kinase 1)
- SCARA3 (scavenger receptor class A member 3)
- CNOT6L (CCR4-NOT transcription complex subunit 6 like)
- BTG3 (BTG anti-proliferation factor 3)
- IGF2BP3 (insulin like growth factor 2 mRNA binding protein 3)
- EIF4G1 (eukaryotic translation initiation factor 4 gamma 1)
- HNRNPM (heterogeneous nuclear ribonucleoprotein M)
- DDX3X (DEAD-box helicase 3 X-linked)
- PAIP1 (poly(A) binding protein interacting protein 1)
- AFG3L2 (AFG3 like matrix AAA peptidase subunit 2)
- RC3H1 (ring finger and CCCH-type domains 1)
- TNRC6B (trinucleotide repeat containing adaptor 6B)
- CAPZA1 (capping actin protein of muscle Z-line subunit alpha 1)
- AGO2 (argonaute RISC catalytic component 2)
- DICER1 (dicer 1, ribonuclease III)
- AGO1 (argonaute RISC component 1)
- PCBP2 (poly(rC) binding protein 2)
- DHX30 (DExH-box helicase 30)
- RAD54L2 (RAD54 like 2)
- MOV10 (Mov10 RNA helicase)
- TNRC6A (trinucleotide repeat containing adaptor 6A)
- CDK1 (cyclin dependent kinase 1)
- CNOT10 (CCR4-NOT transcription complex subunit 10)
- CDK4 (cyclin dependent kinase 4)
- PAN2 (poly(A) specific ribonuclease subunit PAN2)
- CDK2 (cyclin dependent kinase 2)
- BAG3 (BAG cochaperone 3)
- CKB (creatine kinase B)
- CDK6 (cyclin dependent kinase 6)
- SLC1A5 (solute carrier family 1 member 5)
- IKBKG (inhibitor of nuclear factor kappa B kinase regulatory subunit gamma)
- FHL2 (four and a half LIM domains 2)
- TNRC6C (trinucleotide repeat containing adaptor 6C)
- RBMX (RNA binding motif protein X-linked)
- RAVER1 (ribonucleoprotein, PTB binding 1)
- EIF4A1 (eukaryotic translation initiation factor 4A1)
- PYCR2 (pyrroline-5-carboxylate reductase 2)
- SERBP1 (SERPINE1 mRNA binding protein 1)
- IGF2BP1 (insulin like growth factor 2 mRNA binding protein 1)
- H3C2 (H3 clustered histone 2)
- BTG2 (BTG anti-proliferation factor 2)
- CAPZA2 (capping actin protein of muscle Z-line subunit alpha 2)
- CNOT1 (CCR4-NOT transcription complex subunit 1)
- PABPC4 (poly(A) binding protein cytoplasmic 4)
- ZCCHC3 (zinc finger CCHC-type containing 3)
- CPEB3 (cytoplasmic polyadenylation element binding protein 3)
- PABPC1 (poly(A) binding protein cytoplasmic 1)
- ILF2 (interleukin enhancer binding factor 2)
- CNOT9 (CCR4-NOT transcription complex subunit 9)
- CNOT3 (CCR4-NOT transcription complex subunit 3)
- RC3H2 (ring finger and CCCH-type domains 2)
- TOB1 (transducer of ERBB2, 1)
- HSD17B4 (hydroxysteroid 17-beta dehydrogenase 4)
- GLA (galactosidase alpha)
- OBI1 (ORC ubiquitin ligase 1)
- TOB2 (transducer of ERBB2, 2)
- BTG1 (BTG anti-proliferation factor 1)
- CNOT2 (CCR4-NOT transcription complex subunit 2)
- YBX1 (Y-box binding protein 1)
- HOXD4 (homeobox D4)
- IGF2BP2 (insulin like growth factor 2 mRNA binding protein 2)
- PDIA6 (protein disulfide isomerase family A member 6)
- CNOT11 (CCR4-NOT transcription complex subunit 11)
- CNOT6 (CCR4-NOT transcription complex subunit 6)
- EIF4A2 (eukaryotic translation initiation factor 4A2)
- P4HB (prolyl 4-hydroxylase subunit beta)
- UBC (ubiquitin C)
- CNOT8 (CCR4-NOT transcription complex subunit 8)
- EIF4A3 (eukaryotic translation initiation factor 4A3)
- PHB2 (prohibitin 2)
- APP (amyloid beta precursor protein)
- DDX21 (DExD-box helicase 21)
- ELAVL1 (ELAV like RNA binding protein 1)
- STOML2 (stomatin like 2)
- YBX3 (Y-box binding protein 3)
- TARBP2 (TARBP2 subunit of RISC loading complex)
- EIF4B (eukaryotic translation initiation factor 4B)
- STAT1 (signal transducer and activator of transcription 1)
- VIM (vimentin)
- EIF4E (eukaryotic translation initiation factor 4E)
- EPAS1 (endothelial PAS domain protein 1)
- ALDH7A1 (aldehyde dehydrogenase 7 family member A1)
- CNOT12 (CCR4-NOT transcription complex subunit 12)
- UPF1 (UPF1 RNA helicase and ATPase)
- LARP1 (La ribonucleoprotein 1, translational regulator)
- PKM (pyruvate kinase M1/2)

Gene list: CNOT7
CCR4-NOT transcription complex, subunit 7. The protein encoded by this gene binds to an anti-proliferative protein, B-cell translocation protein 1, which negatively regulates cell proliferation. Binding of the two proteins, which is driven by phosphorylation of the anti-proliferative protein, causes signaling events in cell division that lead to changes in cell proliferation associated with cell-cell contact. The encoded protein downregulates the innate immune response and therefore provides a therapeutic target for enhancing its antimicrobial activity against foreign agents. Alternate splicing of this gene results in two transcript variants encoding different isoforms. [provided by RefSeq, Sep 2014] (NCBI Entrez Gene Database, 29883)
Link: http://www.ncbi.nlm.nih.gov/gene/29883
